negative regulation of histone acetylation
Homo sapiens, Harmonizome dataset GO Biological Process Annotations 2015

Any process that stops, prevents, or reduces the frequency, rate or extent of the addition of an acetyl group to a histone protein. (Gene Ontology, GO_0035067)

Link: http://amigo.geneontology.org/amigo/term/GO:0035067
Set type: biological process

Genes (14):
ATG5, ATG7, BRCA1, CTBP1, FOXP3, MECP2, NOC2L, SET, SIN3A, SIRT1, SNCA, SPI1, TAF7, TWIST1
